platelet-derived growth factor receptor activity
Rattus norvegicus, Gene Ontology annotations

Combining with platelet-derived growth factor receptor ligand and transmitting the signal across the plasma membrane to initiate a change in cell activity.

Identifier: GO:0005017
Synonyms: PDGF receptor activity; PDGF-activated receptor activity; PDGFR activity; platelet-derived growth factor-activated receptor activity
Parent terms: is a transmembrane receptor protein tyrosine kinase activity
Child terms with annotated genes: platelet-derived growth factor alpha-receptor activity (1); platelet-derived growth factor beta-receptor activity (1)
Aspect: molecular function
Evidence codes: IDA direct assay; IEA electronic annotation; ISO sequence orthology; TAS traceable author statement

Genes annotated directly (2):
- Pdgfrb (platelet derived growth factor receptor beta): enables, TAS PMID:11557582; IDA PMID:11903042; IDA PMID:8318539; IEA; 1 more
- Pdgfrl (platelet-derived growth factor receptor-like): enables, IEA

Further genes annotated to more specific terms (1):
- Pdgfra (platelet derived growth factor receptor alpha)
